Signature: BoneMarrow_Hofmann02_52genes
Species: Homo sapiens
Database: GeneSigDB
Description: Table 2. Genes differentially expressed in CD34+ cells from patients with low-risk MDS compared with healthy controls These genes were selected because a greater than 5-fold difference in expression occurred between CD34+ cells from patients with low-risk MDS and healthy controls. Accession indicates GenBank accession number; -fold  mean fold change.
Tissue: Bone Marrow
Study organism: Human
Platform: affy_HG-U95Av2
Source paper: PMID 12411319, Table21

Genes (51):
ANXA2, ATF3, CAPNS1, CCL18, CCND1, CDK2AP2, CDKN1A, CKAP4, COIL, DLEC1, DLK1, DNM2, DUSP14, FERMT2, GDF15, GNA15, GPRC5A, H4C15, HRAS, HSPA4, IER3, IL1RAP, ILF3, KRT8, LEFTY1,
LTK, MAGEA3, MAGEA4, MAGEA6, MALL, MEOX1, MSX1, POU5F1, PRKCB, PSMD11, PSMD13, PSMD8, PTPN7, PTPRS, RUNX1, SFN, STIP1, TBR1, TFAP2C, TOB2, TRAF6, TSPAN1, TUBB2A, UBE2M, ZMYM3,
ZNF136
